Organism: Danio rerio
Source: Gene Ontology annotations
Aspect: biological process
Further genes annotated only to more specific terms: 450
Evidence codes: IBA biological aspect of ancestor; IEA electronic annotation

Genes annotated directly (2):
- brk1 (BRICK1 subunit of SCAR/WAVE actin nucleating complex): involved in, IBA
- drc4 (dynein regulatory complex subunit 4): involved in, IEA

GO term: cell motility
Any process involved in the controlled self-propelled movement of a cell that results in translocation of the cell from one place to another.
Identifier: GO:0048870
Synonyms: cell locomotion; movement of a cell
Parent terms: is a cellular process
Child terms with annotated genes: cilium or flagellum-dependent cell motility (45); cell migration (404); cytoplasmic actin-based contraction involved in cell motility (1); actin polymerization-dependent cell motility (2); sperm motility (32)
